Organism: Saccharomyces cerevisiae S288C
Source: Alliance of Genome Resources disease annotations
Evidence codes: IEA electronic annotation

Associated genes (4):
- CDC42 (Rho family GTPase CDC42): marker via orthology, IEA based on CDC42 (Hsa)
- FIS1 (Fis1p): marker via orthology, IEA based on Fis1 (Rno)
- FZO1 (mitofusin): marker via orthology, IEA based on Mfn1 (Rno)
- MGM1 (dynamin-related GTPase MGM1): marker via orthology, IEA based on Opa1 (Rno)

Further genes annotated to more specific terms (8):
- UTP21 (rRNA-processing protein UTP21)
- RAD4 (Rad4p)
- STE6 (ATP-binding cassette a-factor transporter STE6)
- HMX1 (Hmx1p)
- RAD10 (DNA repair protein RAD10)
- CTA1 (catalase A)
- CTT1 (catalase T)
- CTS2 (putative chitinase)

Disease: rhinitis
A upper respiratory infectious disease which involves irritation and inflammation of the mucous membrane of the nose due to viruses, bacteria or irritants. The inflammation results in generation of excessive amounts of mucus leading to runny nose, as well as nasal congestion and post-nasal drip.
Identifier: DOID:4483
Synonyms: nasal catarrh; rhinitides; runny nose
Parent terms: is a nasal cavity disease; is a Inflammation; is a Respiratory Tract Infections
Child terms with annotated genes: allergic rhinitis (8)
